Organism: Caenorhabditis elegans
Source: WormEnrichr library GO Biological Process GeneRIF Predicted zscore
Set type: genes predicted for the term from their co-expression with genes already linked to it

Genes (200):
aap-1, adr-1, ama-1, ani-1, apc-1, apc-17, apr-1, aspm-1, athp-2, atm-1, attf-2, B0511.12, baz-2, bet-2, bltp-2, bmk-1, brf-1, C06A5.3, C41D11.3, C50B6.3, C50F2.2, capg-1, cbp-1, ccar-1, ccep-97,
cdc-25.2, cdc-5L, cdh-4, cdl-1, ced-4, ced-5, ced-9, cfp-1, chd-1, chd-7, citk-1, citk-2, clsp-1, cnt-2, coh-1, cpsf-1, ctr-9, cya-1, cyk-4, dcap-2, dcr-1, dog-1, dom-3, dpy-21, dpy-26,
dpy-28, efl-1, egl-27, emb-5, eri-1, evl-14, F12F6.1, F25B4.3, F54B3.1, F54D5.5, F59E12.9, fcd-2, gcn-2, gei-6, gfl-1, gldr-2, gon-4, gsox-1, hcp-1, hcp-6, hel-1, him-1, hira-1, hmp-1, hrpk-2,
hsr-9, icp-1, inx-3, isw-1, jhdm-1, jmjd-1.2, jmjd-2, K06B9.4, kin-18, kle-2, knl-2, let-363, let-418, let-502, let-526, let-711, let-765, lex-1, lin-13, lin-35, lin-38, lin-49, lin-65, lsd-1, M03D4.5,
mask-1, mcd-1, mcm-7, mel-28, mep-1, mes-3, mes-4, mig-38, mtk-1, mtm-3, mys-1, ndc-80, nfi-1, noca-1, npp-10, npp-21, npp-3, npp-6, npp-8, nrd-1, orc-4, panl-3, pbrm-1, pcmd-1, phf-10,
phf-15, picd-1, pig-1, plk-1, pola-1, pole-1, ppm-1.D, pqe-1, pqn-59, pqn-87, prp-8, rad-54.L2, rbr-2, rgr-1, rha-1, rif-1.1, rig-4, rod-1, rrf-3, sas-1, sas-4, scc-1, scc-3, sdc-1, set-16,
set-2, set-21, set-5, sftb-1, sin-3, smc-3, smc-4, smc-6, smgl-2, smk-1, smrd-1, snpc-4, snrp-200, spdl-1, spr-5, spt-5, ssl-1, sur-2, swsn-4, swsn-7, T07F8.1, T24B8.7, taf-1, taf-2, tam-1,
teg-4, ten-1, thoc-2, tim-1, top-1, top-2, tra-2, tres-1, trr-1, ubr-5, ulp-2, unc-40, unc-71, usp-48, vab-1, W05H9.2, wnk-1, xnp-1, xpo-1, Y119C1A.1, Y50D4A.1, Y79H2A.3, zen-4, ztf-8, zyg-9

Gene list: histone methylation (GO:0016571)
